Set: NEURODEVELOPMENTAL ABNORMALITY
Species: Homo sapiens
Database: Enrichr library ClinVar 2025
Set type: genes associated with a disease
Resource: https://www.ncbi.nlm.nih.gov/clinvar/

Genes (34):
DYNC1H1 CDC42 AHDC1 PIGA TFE3 PRMT9 DDX3X SETD5 ASNS PPP2R5D TCF20 POMT1 SPTAN1 TAC4 PRMT7 CAMTA1 ARID1B CACNA1G VPS53 FOXG1 RBM15 SATB2 SON PTPN11 GNB1
CDK13 SHANK3 AIMP2 WAC CERT1 TBX6 PTEN ZMIZ1 SEPSECS
